Organism: Homo sapiens
Source: Harmonizome dataset HMDB Metabolites of Enzymes
Set type: metabolite
Association: protein-metabolite associations by manual literature curation
Measurement: association by literature curation

Genes (34):
APOA1, APOA4, APOA5, APOB, APOC3, APOE, CD36, CEL, CES1, CETP, CPT1A, CPT1B, CPT2, DGAT1, DGAT2, LIPA, LIPC, LIPE, LIPF, LIPG, LPL, MGLL, MOGAT1, MOGAT2, MOGAT3,
MTTP, P4HB, PLB1, PNLIP, PNLIPRP1, PNLIPRP2, PNPLA3, PNPLA4, SLC27A1

Gene set: TG(16:0/24:1(15Z)/20:3n6)
Link: http://www.hmdb.ca/metabolites/HMDB44237
